Organism: Candida parapsilosis CDC317
Source: Gene Ontology annotations (part 2 of 2)
Aspect: biological process
Further genes annotated only to more specific terms: 2473
Evidence codes: ND no data

Genes annotated directly: involved in, ND, continued:
SOF1, CPAR2_101200, CPAR2_400095, ERG10, GYP1, DSL1, CPAR2_200540, CPAR2_107330, CPAR2_213950, CapafMr02, CPAR2_104540, CTA9, CPAR2_109840, CPAR2_213160, AUR1, CPAR2_803040, CPAR2_807120, CPAR2_404000, CPAR2_213900, CPAR2_302250, CPAR2_603680, CPAR2_106470, CPAR2_804650, YTM1, YKE2,
CPAR2_110060, SEC9, CPAR2_104720, CPAR2_406090, CPAR2_804470, CPAR2_302940, BUD6, CPAR2_211430, IPK1, CPAR2_301290, CPAR2_213070, CPAR2_600160, CPAR2_805600, CPAR2_500910, CPAR2_702360, VRP1, HCR1, CPAR2_703110, CPAR2_700690, CPAR2_602120, CPAR2_808580, CPAR2_107520, SLA1, WSC4, HMT1,
MSS11, SAS10, CPAR2_807510, CPAR2_102560, CPAR2_405110, CPAR2_503130, CPAR2_700440, IFM1, CPAR2_103650, CPAR2_302450, SYG1, ROT1, CPAR2_403740, CPAR2_207440, CPAR2_503750, CPAR2_800100, SIK1, CPAR2_407870, GIS2, UBA4, CPAR2_501620, CPAR2_204920, CPAR2_106870, ARV1, CPAR2_209550,
CPAR2_207380, CPAR2_800900, CPAR2_205090, STE23, CPAR2_602780, CPAR2_209960, PGA17, ISA2, CPAR2_403580, CPAR2_805140, CPAR2_602380, CPAR2_400880, CPAR2_100920, CPAR2_804570, CPAR2_303690, CPAR2_502250, CPAR2_106010, CPAR2_105440, CPAR2_404280, CPAR2_301310, SRP54, CPAR2_303440, CPAR2_501450, CPAR2_207480, CPAR2_502550,
CPAR2_301320, CPAR2_400580, SWD1, CPAR2_100520, GPM1, CPAR2_211660, CPAR2_208570, CPAR2_301910, PPG1, CPAR2_601460, CPAR2_301300, RBT51, CPAR2_110420, CCT6, CBF1, CPAR2_407800, CPAR2_805400, CRC1, CHS1, CPAR2_407910, AKR1, CPAR2_204510, CPAR2_109260, PSO2, ASN1,
SLA2, SYS1, CPAR2_107350, CPAR2_805570, PAM18, CPAR2_103700, CPAR2_502100, CPAR2_407540, CPAR2_602390, CPAR2_407370, RBF1, GPI13, CPAR2_101770, CPAR2_211380, CPAR2_206400, CPAR2_503250, CPAR2_109460, CPAR2_503400, SCT2, CPAR2_504140, CPAR2_405180, CPAR2_603550, CPAR2_205710, CPAR2_103050, CPAR2_104550,
CPAR2_104180, OSH3, FRP3, MHP1, CPAR2_202650, MSS116, QCR2, CPAR2_801710, CPAR2_106560, IMP4, CPAR2_805040, RPN8, CPAR2_204130, CPAR2_212925, CPAR2_808350, CPAR2_101500, CPAR2_300660, CPAR2_500640, SHY1, TPT1, CPAR2_213850, CPAR2_700890, FLC1, CPAR2_200870, CPAR2_600640,
CPAR2_204130.1, EXO70, CPAR2_600170, CPAR2_303260, CPAR2_302170, CPAR2_800070, ISW2, CPAR2_600890, ERG28, CPAR2_107090, PHO89, CPAR2_808460, FGR41, CPAR2_203540, CPAR2_205930, CPAR2_302180, NIF3, CPAR2_403680, CPAR2_804585, CPAR2_400990, PIL1, CPAR2_303110, SPO75, CPAR2_801790, CPAR2_212110,
DUG3, CPAR2_102500, CPAR2_703250, CPAR2_206720, CPAR2_400950, CPAR2_205490, CPAR2_207760, CPAR2_602040, CPAR2_603500, CPAR2_500420, CPAR2_300860, SPA2, CPAR2_109545, CPAR2_103070, CPAR2_202540, TOM1, CPAR2_109800, RCE1, CPAR2_806180, CBR1, CPAR2_211680, CPAR2_802510, CSA1, SHP1, ZCF18,
SBP1, CPAR2_502600, SPS20, CPAR2_804450, CPAR2_403690, CPAR2_603640, SEC72, PTC7, CPAR2_503100, CPAR2_407160, CPAR2_405980, CPAR2_205240, CPAR2_603650, CPAR2_800130, CPAR2_403390, CPAR2_500580, PEX14, CPAR2_800410, CPAR2_807750, 5.8S-rRNA, ZDS1, CPAR2_402900, CPAR2_701530, ASM3, CPAR2_403870,
CPAR2_303800, CPAR2_406910, CPAR2_405170, CPAR2_202610, CPAR2_802050, CPAR2_303030, CPAR2_302200, CPAR2_208950, CPAR2_103490, CPAR2_107140, CPAR2_402320, PWP2, CPAR2_800560, SEC13, MLH3, CPAR2_503810, PMT2, PBP2, CPAR2_104930, CPAR2_403100, CPAR2_210330, CPAR2_201930, TOM6, GYP7, CPAR2_203870,
CPAR2_100950, CPAR2_204390, SSB1, ECM39, CPAR2_202920, CPAR2_403940, CPAR2_804240, MRPL36, UTP21, CPAR2_401760, CPAR2_808210, CPAR2_807830, CPAR2_700060, CPAR2_603250, CPAR2_405440, CPAR2_212830, AGE3, MBP1, CapafMp03.2, CPAR2_209540, CPAR2_402190, CPAR2_603030, CPAR2_210720, CPAR2_106360, CPAR2_404210,
CPAR2_105750, CPAR2_603050, CPAR2_802410, SPT3, SOU2, MMD1, PEX5, CPAR2_703910, CPAR2_703560, CPAR2_107890, CPAR2_808370, RPN4, CPAR2_502790, MDG1, CPAR2_105150, PR26, CPAR2_801650, CPAR2_207920, ARL3, QCR7, SEC22, CPAR2_210760, FAV1, CPAR2_602140, OPT8,
CPAR2_100760, CPAR2_102090, CPAR2_404500, CPAR2_600330, FGR12, CPAR2_500860, CPAR2_302610, CPAR2_805250, CPAR2_205140, CPAR2_100840, RMS1, CPAR2_801310, NOP13, GCN20, CPAR2_103220, CPAR2_106830, CPAR2_207130, CPAR2_400110, CPAR2_500300, CPAR2_102070, CPAR2_806500, CPAR2_108320, CPAR2_503680, CPAR2_303830, CPAR2_109190,
NTF2, CPAR2_807990, ASR3, CPAR2_208560, CPAR2_702080, CPAR2_801770, CPAR2_300850, CPAR2_804770, CPAR2_110240, CapafMp06.1, CPAR2_211170, SEC10, CPAR2_401920, CTA3, CPAR2_600990, CPAR2_602030, VMA8, CPAR2_802850, CPAR2_106300, CPAR2_704080, CPAR2_404090, ERP5, CPAR2_602460, HSM3, CPAR2_800160,
PDA1, nad2, CPAR2_601790, CPAR2_702070, CPAR2_103380, CPAR2_103590, CPAR2_300640, TIF34, CPAR2_203580, CPAR2_109140, CPAR2_806330, ERG8, CPAR2_503570, GIR2, NUO2, CPAR2_602710, CPAR2_201470, CPAR2_302740, GSG1, SUL2, CPAR2_213800, CPAR2_203800, ITS2, CPAR2_807760, CPAR2_406700,
RPS25B, CPAR2_302490, CPAR2_103610, CET1, CPAR2_503640, CPAR2_202760, RIM9, CPAR2_205300, UTP9, CPAR2_301240, CPAR2_702540, CPAR2_104770, CGR1, UBA2, LCB4, CPAR2_500900, NOP8, CPAR2_300550, EGD2, CPAR2_200600, CPAR2_103820, PEX13, CPAR2_213180, CPAR2_401460, CPAR2_802640,
SIZ1, CPAR2_602960, CPAR2_403250, CPAR2_407860, MOH1, CPAR2_603280, BAS1, CPAR2_210570, CPAR2_107450, COX19, RTF1, IML2, CPAR2_603620, CPAR2_201520, CPAR2_209370, ARG4, CPAR2_208310, YAE1, CPAR2_108440, CPAR2_406010, CPAR2_205040, HIS7, DAD3, CPAR2_207360, DBP7,
HYR3, PHR3, CPAR2_105730, CPAR2_401490, CPAR2_406680, FRE9, CPAR2_206350, CPAR2_406190, EST3, CPAR2_504210, CPAR2_103320, CPAR2_103520, ERV1, CPAR2_503560, FMP27, CPAR2_202560, CPAR2_300630, CPAR2_300990, CPAR2_103990, CPAR2_702840, DEM1, CPAR2_206760, CPAR2_703780, CPAR2_103360, CPAR2_601150,
CPAR2_401750, GCS1, CPAR2_205390, MCD4, CPAR2_702850, SNG4, OFI1, CPAR2_205310, CPAR2_109640, MET8, CPAR2_210660, CPAR2_200180, CPAR2_403720, CPAR2_807870, CPAR2_209950, SAC3, CPAR2_407020, CPAR2_600290, CPAR2_104270, CPAR2_600690, SDH2, CPAR2_109400, SIS1, CPAR2_701930, CPAR2_300560,
LEU2, CPAR2_105260, CPAR2_602610, ARL1, CPAR2_104490, CPAR2_210210, CPAR2_803260, CPAR2_703530, CPAR2_200710, KCS1, CSA2, CPAR2_807310, NOP6, CPAR2_302090, CPAR2_109830, CPAR2_806560, CPAR2_801020, CPAR2_502870, CPAR2_806600, FGR34, CPAR2_100580, CPAR2_401885, CPAR2_806420, CPAR2_204450, CPAR2_401080,
VPS70, CPAR2_700350, CPAR2_808290, ARC1, CPAR2_110440, CPAR2_500070, BRE1, CFL5, CPAR2_211310, CPAR2_206290, CPAR2_704120, CPAR2_805920, CPAR2_406850, TIP41, CPAR2_110320, CPAR2_406905, CPAR2_803960, CPAR2_210800, CPAR2_703460, CPAR2_201160, CPAR2_700840, CPAR2_503790, CPAR2_404620, CPAR2_213590, CPAR2_403200,
CPAR2_102170, CPAR2_702530, CPAR2_500370, ARG1, CPAR2_603400, CPAR2_211010, KEM1, CPAR2_703050, CPAR2_405850, CPAR2_302590, CPAR2_406560, MET10, CPAR2_208450, CPAR2_209190, CPAR2_401980, CPAR2_406770, CPAR2_601890, CPAR2_701660, CPAR2_100440, CPAR2_407110, CPAR2_806970, SPT10, CCR4, CPAR2_700430, CPAR2_204730,
PEL1, HSP78, CPAR2_803600, CPAR2_500010, CPAR2_602660, HFL2, TOS4, CPAR2_800350, CPAR2_205770, CDC21, CPAR2_107250, CPAR2_401840, CPAR2_103150, CPAR2_400540, MIA40, YPS7, CPAR2_601470, CPAR2_402890, CPAR2_104640, DPM1, NAT5, CPAR2_101330, CPAR2_101030, CPAR2_701470, CPAR2_106600,
CPAR2_803440, KRE6, CPAR2_802200, CPAR2_302520, CPAR2_202030, MRPL37, CPAR2_402300, CPAR2_601270, CPAR2_100250, ERG20, RAX1, CPAR2_101460, CRD2, DRG1, CPAR2_603330, CPAR2_101970, CPAR2_403770, CPAR2_200910, HHT1, YHM2, CPAR2_205420, CPAR2_100090, CPAR2_603110, CPAR2_806400, CPAR2_600500,
CEX1, PHO88, CPAR2_400440, CPAR2_104840, CPAR2_108300, WOR1, CPAR2_108430, CPAR2_101170, CPAR2_406410, CPAR2_700950, ETR1, CPAR2_102520, CPAR2_802450, HHF22, SAM35, CPAR2_101210, CPAR2_104980, CPAR2_200320, TRM12, CPAR2_702470, CPAR2_211410, CPAR2_300140, CPAR2_105820, CPAR2_603230, FAD1,
PGA54, MIS12, CHS7, CPAR2_207620, ARR3, PHA2, CPAR2_204900, CPAR2_500340, CPAR2_401330, CPAR2_200380, CPAR2_804330, CPAR2_400390, CPAR2_704000, CPAR2_801700, CPAR2_301930, CPAR2_105360, CPAR2_202530, PHO100, CPAR2_804000, CPAR2_213820, CPAR2_503670, CPAR2_212730, CPAR2_400590, CPAR2_405090, CPAR2_213060,
FUR1, CPAR2_100770, TUP1, CPAR2_213510, CPAR2_403450, CPAR2_210790, SRT1, CPAR2_803620, CPAR2_600660, CPAR2_209600, CPAR2_104070, CPAR2_808090, CPAR2_210670, CPAR2_109770, RLP24, CPAR2_106780, CPAR2_102120, CPAR2_602070, CPAR2_213470, SIP5, RIB3, CPAR2_100850.1, NUC1, CPAR2_802530, CPAR2_202700,
CPAR2_210560, CPAR2_207860, CPAR2_109650, CPAR2_304160, DAG7, CPAR2_702640, GRP2, ORM1, CPAR2_405780, CPAR2_207090, EXO1, CPAR2_808360, KEL1, CPAR2_213740, CPAR2_807450, CPAR2_302770, CPAR2_205570, RPL7, CPAR2_105240, CPAR2_402560, CPAR2_401190, CPAR2_108900, CPAR2_209230, CPAR2_302760, ILV5,
CPAR2_104060, CPAR2_104680, CPAR2_404550, THI6, CPAR2_501800, CPAR2_805080, CPAR2_213150, INO2, VTC4, PGK1, CPAR2_406830, CPAR2_108260, CPAR2_704260, CPAR2_101660, SEC2, CPAR2_805240, CPAR2_401500, CPAR2_603450, CPAR2_203310, ORF6, TOM7, CPAR2_407760, CPAR2_700860, CPAR2_301410, CPAR2_406470,
MET16, CPAR2_107960, CPAR2_104300, CPAR2_501690, CPAR2_100670, CPAR2_102640, CPAR2_106480, SDH4, RFG1, CPAR2_402730, RPT1, IPT1, FAR1, CPAR2_803280, SLP2, CPAR2_213090, CPAR2_401130, CPAR2_805670, RBR2, CPAR2_801390, CPAR2_801980, HPC2, CPAR2_804420, HCA4, ADR1,
CPAR2_802560, CPAR2_600610, ERV29, CPAR2_803740, CPAR2_700640, CPAR2_601670, CPAR2_406890, CPAR2_406000, CPAR2_703520, CPAR2_702030, ILV6, THI20, TPS3, CPAR2_402860, MTLA2, CPAR2_201640, COG4, HWP1, CPAR2_502420, GTT13, CPAR2_211020, CPAR2_200270, CPAR2_301230, CPAR2_602970, CRZ1,
CPAR2_808730, CPAR2_701970, CPAR2_500570, RAS2, DIT2, CPAR2_102680, CPAR2_107580, CPAR2_808300, CPAR2_802650, CPAR2_303900, CPAR2_702370, CPAR2_403360, CPAR2_403990, CPAR2_701910, CPAR2_805950, CPAR2_206180, PGA33, FGR47, CPAR2_107530, ADH, CPAR2_300350, RGS2, NDE1, CPAR2_109090, CPAR2_209000,
CPAR2_301330, CPAR2_402080, CPAR2_205875, CPAR2_106570, RRN3, TOM70, CPAR2_402580, CPAR2_110130, CPAR2_804440, CPAR2_210880, MAK16, CPAR2_805300, CPAR2_102970, CPAR2_110030, CPAR2_203370, CPAR2_501370, CPAR2_201910, CPAR2_406960, CPAR2_301660, CPAR2_702150, CPAR2_104080, CPAR2_804810, CPAR2_807160, CPAR2_405250, CPAR2_303360,
CPAR2_110430, CPAR2_209170, CPAR2_704100, CPAR2_501970, CPAR2_400630, SPC19, CPAR2_101590, CPAR2_807420, CPAR2_206630, CPAR2_200350, CPAR2_103390, VPS21, CPAR2_802860, CPAR2_106910, CPAR2_804840, BMT3, NRG1, CPAR2_304250, CPAR2_100830, SET2, CPAR2_401200, CPAR2_206910, MUM2, SPP1, CPAR2_603470,
CPAR2_301630, NUP60, NAP1, FMP45, CPAR2_211500, TIM17, CPAR2_300360, CPAR2_805740, CPAR2_205800, CPAR2_403660, CPAR2_213980, PIN4, INN1, CPAR2_105580, CPAR2_106970, ITS1, CPAR2_104360, CPAR2_804140, CLB4, HEM15, CPAR2_208000, CHR1, VPS13, CPAR2_108240, PTC4,
CPAR2_301880, CPAR2_603270, CPAR2_301030, CPAR2_300950, CPAR2_200990, CPAR2_807580, SPT7, CPAR2_303380, MAK5, CYT1, SPC98, HIS3, CPAR2_600390, CPAR2_807250, BMT4, CPAR2_405220, RME1, FAT1, CPAR2_210400, CPAR2_105720, ADP1, CPAR2_803830, CPAR2_206110, CPAR2_211140, CPAR2_803500,
GRX3, CPAR2_501940, NOP14, HOC1, CPAR2_100290, ARO2, PHM7, CPAR2_703080, CPAR2_204430, CPAR2_702430, CPAR2_212130, CPAR2_100850, CPAR2_212380, CPAR2_208830, CPAR2_101410, SBA1, CPAR2_208520, CPAR2_603020, CPAR2_207970, CPAR2_405740, CPAR2_803340, ARF2, CPAR2_207950, SET6, CPAR2_503760,
GLX3, CPAR2_503300, CPAR2_301090, CPAR2_104140, CPAR2_805800, DSE1, CPAR2_206170, MDN1, MSN5, CPAR2_806070, SGT1, CPAR2_601610, CPAR2_201660, CPAR2_701410, CPAR2_600280, NCE102, CPAR2_402960, TRY4, CPAR2_700620, CPAR2_401610, TMA19, DAD1, TIF35, CPAR2_404970, CPAR2_400670,
REI1, ECM29, FZO1, CPAR2_801655, CPAR2_101740, CPAR2_800330, CPAR2_704290, CPAR2_404140, CPAR2_102330, RTG1, CPAR2_110170, CPAR2_807430, ARX1, CPAR2_407150, CPAR2_102900, CPAR2_207790, CPAR2_504090, CPAR2_802350, CPAR2_200680, LEM3, MLP1, CPAR2_501040, CPAR2_804020, MAF1, CPAR2_407330,
CPAR2_302730, CPAR2_406610, CPAR2_201210, CPAR2_207370, CPAR2_406670, CPAR2_402060, CPAR2_301790, CPAR2_208420, CPAR2_107770, ATS1, CPAR2_601650, YPT53, CPAR2_804210, SEC18, CPAR2_109100, CPAR2_701980, CPAR2_102010, CPAR2_403190, CPAR2_600440, CPAR2_212070, CPAR2_802030, 18S-rRNA, CPAR2_400240, CPAR2_204210, CPAR2_208210,
CPAR2_302970, TIM21, MODF, PEX17, CPAR2_105140, CPAR2_300420, CPAR2_406270, CPAR2_300280, COQ5, OXR1, UME1, CPAR2_702570, CPAR2_407050, CPAR2_806110, CPAR2_402980, CPAR2_600320, REG1, CPAR2_600970, ECI1, CPAR2_402970, CPAR2_211850, NUO1, CPAR2_602680, NAB3, CPAR2_204870,
EFT2, CPAR2_400530, DBP2, EAF6, PGA59, CDC13, CPAR2_602750, MEF2, NUP159, CPAR2_602690, CPAR2_601850, CPAR2_702100, CPAR2_109040, ALG1, CPAR2_401910, CPAR2_300880, CPAR2_803870, CPAR2_808740, HLJ1, CPAR2_400660, CPAR2_206160, FIG1, CPAR2_504130, CPAR2_106840, CPAR2_801520,
OYE32, CPAR2_107830, TIF3, CPAR2_404120, CPAR2_107290, CPAR2_205590, OPI1, SPC3, CPAR2_108540, CPAR2_200190, THG1, CPAR2_211450, PMT6, OPY2, RPT5, CPAR2_805010, CPAR2_404920, CPAR2_400050, CPAR2_207770, MEP1, CPAR2_200760, CPAR2_303490, UBI4, RPM2, XYL2,
RBT7, HCH1, ACE2, DAM1, CPAR2_109880, PHM5, ERV46, NCR1, REX2, CPAR2_803020, CRZ2, IDP2, CPAR2_203780, TSM1, CPAR2_503700, CPAR2_301940, SFI1, LSC1, CPAR2_204550, CPAR2_701240, CPAR2_502050, CPAR2_207390, DOS2, CPAR2_806930, CPAR2_101300,
CPAR2_807230, DJP1, SMX4, CPAR2_503270, CPAR2_213270, CPAR2_205100, SNL1, CPAR2_801370, CPAR2_806630, PGA56, WSC1, CPAR2_805180, SLR1, MLH1, CPAR2_402170, CPAR2_209030, CPAR2_101640, CPAR2_704060, CPAR2_601720, CPAR2_301450, CPAR2_806470, TIP1, ABP1, CPAR2_502650, BUD22,
CPAR2_210980, NMD3, CPAR2_204440, CPAR2_601360, CPAR2_103270, CHS4, CPAR2_208580, CWC22, CPAR2_208880, CPAR2_405520, CPAR2_500460, VRG4, DAD4, CPAR2_701440, CPAR2_802580, CPAR2_206850, CPAR2_303290, CPAR2_201430, HOS1, NIP100, CPAR2_202410, SDA1, GDX1, CPAR2_406530, CPAR2_210130,
CPAR2_404390, CPAR2_802740, FGR3, NOP5, DCC1, CPAR2_301260, CPAR2_201460, CPAR2_702310, MDM34, CPAR2_503830, CNS1, CPAR2_600920, CPAR2_302330, CPAR2_806340, CPAR2_503590, CPAR2_808240, OFR1, CPAR2_502430, ENO1, CPAR2_401390, CPAR2_211490, CPAR2_401400, CPAR2_602890, CPAR2_303880, CPAR2_401770,
CPAR2_801400, RPP1A, CPAR2_703180, CPAR2_403780, CPAR2_203710, CPAR2_203450, YCP4, CPAR2_502320, QDR3, CPAR2_213210, BFA1, POM152, COQ4, CPAR2_205270, CPAR2_200810, CPAR2_106930, CPAR2_208910, CPAR2_702910, CPAR2_600420, CPAR2_807630, CPAR2_401070, MNN9, CPAR2_108915, CPAR2_105410, YCG1,
CPAR2_807020, SNF5, CPAR2_207660.1, CPAR2_800800, GST3, CPAR2_303700, CPAR2_701120, MUC1, FTH1, PDX1, CPAR2_206990, CPAR2_404290, CPAR2_600360, CPAR2_302070, CPAR2_209710, CPAR2_108120, CPAR2_808140, CPAR2_802280, CPAR2_700740, CPAR2_302780, AYR1, CPAR2_802970, CPAR2_107050, LTP1, CPAR2_602150,
CPAR2_806610, FAV2, RHD3, CPAR2_401340, UTP4, ATF1, CPAR2_403000, SAM50, SWC4, CPAR2_103330, CPAR2_400300, AOX2, CPAR2_704070, CPAR2_213930, CPAR2_208020, CPAR2_206570, CPAR2_503010, CPAR2_106890, CPAR2_703890, CCW14, CPAR2_213610, CPAR2_103470, VPS51, CPAR2_603380, PRO3,
CPAR2_103250, CPAR2_210310, SOK1, CPAR2_406580, CPAR2_201000, CPAR2_402520, PEX19, CPAR2_807730, CPAR2_102390, MSU1, SFP1, RPL30, GLO2, CPAR2_106860, ERO1, CRN1, CPAR2_402670, NCP1, CPAR2_403500, CPAR2_502500, CPAR2_107800, CPAR2_205850, nad1, CPAR2_800950, CPAR2_213100,
DPB4, CPAR2_205260, CPAR2_703230, CPAR2_302020, CPAR2_303000, CPAR2_807520, PGA43, CPAR2_303460, CPAR2_403930, CPAR2_200960, CPAR2_804260, RPD3, SOL1, STR2, CPAR2_701840, CPAR2_803450, JAB1, CPAR2_100350, CPAR2_213140, CPAR2_600010, CPAR2_401720, CPAR2_503800, CPAR2_213870, CPAR2_303610, CPAR2_600350,
CPAR2_406650, PDR16, CPAR2_106420, EMP24, PHO86, GPI1, CPAR2_301830, CPAR2_804100, SPO72, CPAR2_104320, CPAR2_102260, CPAR2_204470, CPAR2_405750, CPAR2_502280, CPAR2_501410, RMT2, STP1, SEC5, CPAR2_402270, CPAR2_201740, CPAR2_801930, CPAR2_202890, CPAR2_501100, SEC4, ARO10,
CPAR2_809010, CPAR2_203260, KIP4, CPAR2_203460, RBE1, CPAR2_100565, CPAR2_404380, CPAR2_302820, GDS1, CPAR2_301710, CPAR2_104530, CapafMr01, CPAR2_807000, CPAR2_106060, CPAR2_406130, YWP1, ARP9, CPAR2_209970, CDC3, CPAR2_212940, CPAR2_603040, CPAR2_700470, CPAR2_103090, PHO13, PHR1,
CPAR2_104090, CPAR2_500600, CCT3, CPAR2_212330, CPAR2_104940, CPAR2_206980, CPAR2_207870, CPAR2_208200, CPAR2_101160, CPAR2_211230, RIA1, CPAR2_802910, CPAR2_401160, CPAR2_103140, CPAR2_601530, TKL1, CPAR2_105450, CPAR2_102690, CPAR2_106290, CPAR2_211360, RAX2, SPE2, NBN1, CPAR2_801450, CPAR2_202120,
CPAR2_806920, CPAR2_203920, CDC50, CPAR2_801830, FUN12, CPAR2_704050, CPAR2_401990, CPAR2_300620, CTP1, SMM1, CPAR2_204280, CPAR2_405620, CPAR2_207600, CPAR2_104880, CPAR2_403620, CPAR2_300030, CPAR2_402370, CPAR2_703590, PRO2, CPAR2_103840, PIN3, IFM3, CPAR2_301610, CPAR2_107320, CPAR2_600910,
CPAR2_205870, NPL3, CPAR2_208840, DOT5, CPAR2_800510, SAH1, NDH51, CPAR2_107690, CPAR2_503495, CPAR2_210050, CPAR2_212150, CPAR2_601510, CPAR2_405760, ECM4, CPAR2_203400, TSR2, CPAR2_803090, CPAR2_200410, CPAR2_800770, CPAR2_403340, CPAR2_703280, HGH1, CPAR2_601950, CPAR2_110350, CPAR2_806900,
CPAR2_502450, CPAR2_202180, CPAR2_202110, SRP40, PGA46, PEX22, PRO1, HSP21, CPAR2_600820, CPAR2_207110, MCT1, SLS1, CPAR2_800820, SCW11, STD1, CPAR2_703310, ISA1, CPAR2_203740, CPAR2_200430, CPAR2_503890, CPAR2_501350, CPAR2_805860, MRPL27, CPAR2_500110, CPAR2_402340,
CPAR2_109200, CPAR2_406690, CPAR2_404860, CPAR2_100970, CPAR2_102370, CPAR2_101820, CPAR2_100180, CPAR2_200700, CPAR2_304320, FGR39, CPAR2_500320, CPAR2_700380, CPAR2_104800, CPAR2_108940, MTG2, CPAR2_210110, CPAR2_807290, CPAR2_405695, CPAR2_106580, CPAR2_210410, CPAR2_402280, CPAR2_107650, CPAR2_208850, CPAR2_700610, CPAR2_703900,
FESUR1, CPAR2_503280, CCT7, EXM2, CPAR2_107080, MSO1, CPAR2_301430, CPAR2_210240, CPAR2_212800, RPT6, SER1, CPAR2_702690, CPAR2_100910, CPAR2_301440, CPAR2_803800, ERG5, CPAR2_108390, LPG20, ABD1, CPAR2_100940, CPAR2_802950, CPAR2_107750, CPAR2_202620, CPAR2_808170, CPAR2_400090,
TRS20, CPAR2_212530, CPAR2_102490, CPAR2_212490, CPAR2_208370, CPAR2_300570, CPAR2_601110, CPAR2_105680, CPAR2_807530, CPAR2_502060, CPAR2_302810, CPAR2_210040, OSM1, CPAR2_207350, RHR2, CPAR2_202490, IAH1, CPAR2_205760, ROD1, PRP22, CPAR2_400570, CPAR2_703420, CPAR2_805420, CPAR2_500610, CPAR2_301350,
CPAR2_802270, CPAR2_601480, ISC1, GIN1, PRP5, CPAR2_303630, MSB1, CPAR2_101890, OCA6, CPAR2_502640, CPAR2_304180, LTV1, YPT52, RPN5, CPAR2_201060, MNN10, PEX2, CPAR2_402020, CPAR2_200020, MRS7, PDB1, PRT1, CPAR2_807960, CPAR2_808110, CPAR2_808510,
PPH3, CPAR2_700310, CPAR2_702600, CPAR2_806140, MTS1, AGE1, CPAR2_212900, MAK21, CPAR2_208660, HMS1, CPAR2_700040, CPAR2_212680, RPT4, GTR1, NOG2, CPAR2_303070, CPAR2_807010, CPAR2_805550, CPAR2_501110, CPAR2_400960, CPAR2_808050, SSY5, CPAR2_805890, CPAR2_109390, CPAR2_502620,
CPAR2_102230, CPAR2_108520, CPAR2_808430, CPAR2_500650, CPAR2_211640, CPAR2_109750, CPAR2_400500, CPAR2_801070, CPAR2_502310, CPAR2_404740, CPAR2_302080, CPAR2_204460, CPAR2_300110, CKS1, CPAR2_804230, CPAR2_406790, HIS4, CTN3, PGA26, CPAR2_804270, PAN1, CPAR2_208630, CPAR2_406720, GPI7, CPAR2_106520,
SCR3, CPAR2_200160, MFALPHA, PGA23, CPAR2_204970, KTI11, CPAR2_304340, CPAR2_800120, CPAR2_212510, CPAR2_806990, CPAR2_303190, RIM101, HRT2, CPAR2_806510, CPAR2_704040, CPAR2_503970, CPAR2_208350, CPAR2_803980, CPAR2_208300, CPAR2_808270, CDS1, CPAR2_802220, CPAR2_404420, VPS53, SSD1,
CPAR2_107620, CPAR2_210060, CPAR2_703960, CPAR2_805130, CPAR2_402120, CPAR2_208470, SPO7, SER33, ACH1, CPAR2_108770, SYS3, AQY1, BUB3, FOX2, CPAR2_108470, CPAR2_402690, CPAR2_109500, CPAR2_106070, CPAR2_208330, BUD23, CPAR2_406550, HSP30, CPAR2_208340, CPAR2_602670, CPAR2_201960,
CPAR2_405380, CPAR2_805910, ARG2, CPAR2_212920, NIP1, CPAR2_212790, CPAR2_201670, CPAR2_302890, TOP1, CPAR2_406880, CPAR2_805090, CPAR2_105830, TIM12, CPAR2_803590, OSM2, CPAR2_107410, BFR1, RLI1, CPAR2_303170, CPAR2_212650, ATP18, CPAR2_105380, CPAR2_703360, CPAR2_103110, CPAR2_601170,
MSN4, CPAR2_106210, ERG27, CPAR2_300480, CPAR2_301840, HGT10, CPAR2_501810, CPAR2_502730, CPAR2_301700, CPAR2_800500, CPAR2_803190, CPAR2_602880, CPAR2_203090, CPAR2_301950, CPAR2_300720, CPAR2_803160, CPAR2_502110, IFE1, CPAR2_603310

GO term: biological_process
A biological process is the execution of a genetically-encoded biological module or program. It consists of all the steps required to achieve the specific biological objective of the module. A biological process is accomplished by a particular set of molecular functions carried out by specific gene products (or macromolecular complexes), often in a highly regulated manner and in a particular temporal sequence.
Identifier: GO:0008150
Synonyms: biological process; physiological process
Child terms with annotated genes: cellular process (2259); reproductive process (82); developmental process (26); growth (2); homeostatic process (36); biological process involved in interspecies interaction between organisms (7); response to stimulus (284); localization (551); biological process involved in intraspecies interaction between organisms (3); biological regulation (464); detoxification (24)
